Organism: Mus musculus
Source: miEAA, GO Annotations indirect mature

microRNAs (5):
- mmu-miR-24-3p
- mmu-miR-362-5p
- mmu-miR-28a-5p
- mmu-miR-190a-5p
- mmu-miR-505-3p

microRNA set: protein localization to P-body (GO:0110012)
